# Lymphoma Large-Cell Anaplastic

Organism: Homo sapiens
Source: miEAA, MNDR precursor

microRNAs (135):
hsa-let-7a-1 hsa-let-7a-2 hsa-let-7a-3 hsa-let-7f-1 hsa-let-7f-2 hsa-mir-1-1 hsa-mir-1-2 hsa-mir-103a-1 hsa-mir-103a-2 hsa-mir-103b-1 hsa-mir-103b-2 hsa-mir-105-1 hsa-mir-105-2 hsa-mir-1184-1 hsa-mir-1233-1 hsa-mir-1233-2 hsa-mir-124-1 hsa-mir-124-2 hsa-mir-124-3 hsa-mir-125b-1 hsa-mir-125b-2 hsa-mir-128-1 hsa-mir-128-2 hsa-mir-1285-1 hsa-mir-1285-2
hsa-mir-129-1 hsa-mir-129-2 hsa-mir-1302-1 hsa-mir-1302-2 hsa-mir-1302-3 hsa-mir-1302-4 hsa-mir-1302-5 hsa-mir-1302-6 hsa-mir-1302-7 hsa-mir-1302-8 hsa-mir-133a-1 hsa-mir-133a-2 hsa-mir-135a-1 hsa-mir-135a-2 hsa-mir-138-1 hsa-mir-138-2 hsa-mir-151a hsa-mir-153-1 hsa-mir-153-2 hsa-mir-16-1 hsa-mir-16-2 hsa-mir-181a-1 hsa-mir-181a-2 hsa-mir-181b-1 hsa-mir-181b-2
hsa-mir-194-1 hsa-mir-194-2 hsa-mir-196a-1 hsa-mir-196a-2 hsa-mir-1972-1 hsa-mir-199a-1 hsa-mir-199a-2 hsa-mir-203a hsa-mir-218-1 hsa-mir-218-2 hsa-mir-24-1 hsa-mir-24-2 hsa-mir-26a-1 hsa-mir-26a-2 hsa-mir-29b-1 hsa-mir-29b-2 hsa-mir-30c-1 hsa-mir-30c-2 hsa-mir-3130-1 hsa-mir-3130-2 hsa-mir-3179-1 hsa-mir-3179-2 hsa-mir-3179-3 hsa-mir-320b-1 hsa-mir-320b-2
hsa-mir-320c-1 hsa-mir-320c-2 hsa-mir-320d-1 hsa-mir-320d-2 hsa-mir-329-1 hsa-mir-329-2 hsa-mir-371a hsa-mir-376a-1 hsa-mir-376a-2 hsa-mir-378d-1 hsa-mir-378d-2 hsa-mir-450a-1 hsa-mir-450a-2 hsa-mir-451a hsa-mir-486-1 hsa-mir-509-1 hsa-mir-509-2 hsa-mir-509-3 hsa-mir-512-1 hsa-mir-512-2 hsa-mir-513a-1 hsa-mir-513a-2 hsa-mir-514a-1 hsa-mir-514a-2 hsa-mir-514a-3
hsa-mir-515-1 hsa-mir-515-2 hsa-mir-516a-1 hsa-mir-516a-2 hsa-mir-516b-1 hsa-mir-516b-2 hsa-mir-518a-1 hsa-mir-518a-2 hsa-mir-519a-1 hsa-mir-519a-2 hsa-mir-521-1 hsa-mir-521-2 hsa-mir-526a-1 hsa-mir-526a-2 hsa-mir-548a-1 hsa-mir-548a-2 hsa-mir-548a-3 hsa-mir-548d-1 hsa-mir-548d-2 hsa-mir-550a-1 hsa-mir-550a-2 hsa-mir-550a-3 hsa-mir-550b-1 hsa-mir-550b-2 hsa-mir-663a
hsa-mir-664a hsa-mir-7-1 hsa-mir-7-2 hsa-mir-7-3 hsa-mir-9-1 hsa-mir-9-2 hsa-mir-9-3 hsa-mir-941-1 hsa-mir-941-3 hsa-mir-941-4
